Organism: Drosophila melanogaster
Source: Alliance of Genome Resources disease annotations
Evidence codes: IEA electronic annotation

Associated genes (1):
- Hsc20 (Heat shock protein cognate 20): implicated via orthology, IEA based on HSCB (Hsa)

Disease: sideroblastic anemia 5
A sideroblastic anemia that is characterized by abnormal iron accumulation in the mitochondria or erythroid cells that has material basis in compound heterozygous mutation in the HSCB gene on chromosome 22q12.
Identifier: DOID:0061007
Synonyms: SIDBA5
Parent terms: is a autosomal recessive disease; is a sideroblastic anemia
